ISAVUCONAZOLE
Homo sapiens, Probes & Drugs

Targets (10):
- ABCG2 (ATP binding cassette subfamily G member 2 (JR blood group)): biochemical pActivity 4.96
- CACNA1C (calcium voltage-gated channel subunit alpha1 C): inhibitor
- KCNJ9 (potassium inwardly rectifying channel subfamily J member 9): inhibitor
- SCN5A (sodium voltage-gated channel alpha subunit 5): inhibitor
- KCNJ11 (potassium inwardly rectifying channel subfamily J member 11): inhibitor
- KCNH2 (potassium voltage-gated channel subfamily H member 2): inhibitor
- KCNQ1 (potassium voltage-gated channel subfamily Q member 1): inhibitor
- KCNJ6 (potassium inwardly rectifying channel subfamily J member 6): inhibitor
- KCND3 (potassium voltage-gated channel subfamily D member 3): inhibitor
- KCNA5 (potassium voltage-gated channel subfamily A member 5): inhibitor
